Organism: Gallus gallus
Source: Gene Ontology annotations
Aspect: cellular component
Evidence codes: IEA electronic annotation

Genes annotated directly: is active in, IEA (8):
ADGRB3 C1QL1 C1QL2 ITGB1 MGLL PLXNA4 PLXNC1 SORT1

GO term: cerebellar climbing fiber to Purkinje cell synapse
A synapse of a climbing fiber onto the dendrites of a Purkinje cell in cerebellum. The climbing fiber originates from the inferior olivary nucleus of the medulla oblongata.
Identifier: GO:0150053
Synonyms: cerebellar climbing fibre to Purkinje cell synapse
Parent terms: is a asymmetric, glutamatergic, excitatory synapse
